# positive regulation of plant-type cell wall cellulose biosynthetic process

Organism: Arabidopsis thaliana
Source: Gene Ontology annotations
Aspect: biological process
Evidence codes: IMP mutant phenotype

Any process that activates or increases the frequency, rate or extent of plant-type cell wall cellulose biosynthetic process.

Genes annotated directly (1):
- SFR6 (sensitive to freezing 6): acts upstream of or within, IMP PMID:24014871

Identifier: GO:2001011
Synonyms: positive regulation of cell wall cellulose biosynthesis
Parent terms: is a positive regulation of cellular component biogenesis; is a positive regulation of cellulose biosynthetic process; is a regulation of plant-type cell wall cellulose biosynthetic process
Regulates: positively regulates plant-type cell wall cellulose biosynthetic process
